Organism: Danio rerio
Source: ZFIN single-gene phenotypes, by affected structure or process
Aspect: biological process

Genes whose perturbation gives this phenotype (1):
- cpsf1 (cleavage and polyadenylation specific factor 1): (disrupted) cpsf1<zdfI8a12/zdfI8a12> (AB) ZDB-PUB-110221-22

Phenotype: cytosolic mRNA polyadenylation
Any process by which dormant, translationally inactive mRNAs become activated, or mRNAs become stabilized, via the elongation of their poly(A) tails in the cytosol.
Identifier: GO:0180011
Parent terms: is a mRNA metabolic process
